Organism: Homo sapiens
Source: miEAA, GO Annotations indirect mature

microRNAs (3):
hsa-let-7b-5p, hsa-miR-92a-3p, hsa-miR-93-5p

microRNA set: alkylbase DNA N-glycosylase activity (GO:0003905)
